Organism: Homo sapiens
Source: DSigDB
Evidence: ChEMBL activity

Targets (5):
- CYP3A4 (cytochrome P450 family 3 subfamily A member 4)
- CYP2D6 (cytochrome P450 family 2 subfamily D member 6 (gene/pseudogene))
- CYP1A2 (cytochrome P450 family 1 subfamily A member 2)
- CYP2C19 (cytochrome P450 family 2 subfamily C member 19)
- CYP2C9 (cytochrome P450 family 2 subfamily C member 9)

Compound: finasteride
